# Echdc2

Organism: Mus musculus
Source: miEAA, miRTarBase mature

microRNAs (2):
mmu-miR-425-5p, mmu-miR-541-5p
